Transcription factor: ZNF639 (zinc finger protein 639)
Species: Homo sapiens
Database: ChEA3 tissue library, prostate
Content: genes co-expressed with the factor in samples of this tissue

Co-expressed genes (300):
TBC1D31 ZNF280C SKP2 FANCM SNRPD1 DCAF13 ORC2 LNPK TOMM70 RAD18 KIAA0586 XRCC2 CEP76 ELOC GRPEL2 DCUN1D1 LIN54 METTL2A DDX10 TRIM59 SOCS4 TASOR STYX PRR11 UTP6
TBCCD1 UTP23 SEC22A POLQ POC5 C2orf69 FBXO5 OXTR CENPL RP11-313J2.1 RTKN2 TRMT5 H2BC7 MRE11 BRIP1 RPP40 INTS2 NCAPH OPA1 SAR1A ZWINT XPO4 WDR43 WDR12 NAE1
BUB1 SCGB3A2 MSL3B CCT4 USP13 CEP135 EIF5 CFAP418 DGKE CDC27 MTERF3 CDC27P1 SEH1L LLPH RAD51C ESCO2 NAA25 GMPS R3HDM1 SLC4A1AP MTIF2 PPP6R3 GNPNAT1 PNO1 CENPE
YES1 BRCC3 METTL8 CTDSPL2 INTS13 SPC25 LSM3 DSTNP1 PIEZO1P2 THAP5 DNA2 ZSCAN22 NDC80 ERGIC2 DDIAS KIF15 NPAT ZRANB3 KNL1 LSM1 GBX2 TRBVA TRBV10-3 GCFC2 MRS2
NOL9 DBF4 STEEP1 ETAA1 MRPS30 MUC7 ERCC6L HAT1 PNPT1 VMA21 CLSPN COA7 PAPOLA VEPH1 FOXA2 TXLNG AHCTF1 SRPK1 WDCP USP37 PRR20C PPAT SUPV3L1 SLC25A19 RAD21
TIMM8A TRBJ1-2 PHACTR3 CHCHD4 ZNF714 H2AC12 MAK16 CTD-2557P19.4 CENPI CCDC15 MAPDA NEK4 MCM8 GCSH FANCB STIL ECT2 GNB4 PARPBP DEK NUP155 MYH15 TOPBP1 TRMT10C TRBV2
ERI2 CKAP2 KIF20B SENP2 CEP128 SRGN NDUFAF5 ABHD5 MRPL3 DRC9 ANAPC1 GEN1 C18ORF21 ZNF35 SGO2 UEVLD NIFK TUBD1 CDKN3 REXO1L2P ZNF616 PROSER1 WDR36 CCDC138 FUT8
SLC30A6 MIS18BP1 ZFP91-CNTF C17orf75 UIMC1 DNTTIP2 TRBV24-1 POLR1B NUP35 COX11 MRPL30 ZNF695 GTF2E1 NUP58 CLOCK ZNF530 GPR156 H2BC18 TFAM TERF1 C9orf85 TRBV10-1 ZNF17 FGF1 MRPS23
RP11-794P6.2 CXorf38 ACAP2 MTPAP CWC22 CPSF2 METTL2B H2BC12 SUZ12 FOSL1 ZGRF1 MOCS2 THOC1 ZNF398 RSRC1 ATAD5 MIX23 RAD54B MFN1 HAUS8 BRIX1 SSR3 GIGYF2 RP11-25D10.2 SKA3
ABI3BP GTPBP10 GORASP2 RIF1 HLTF DNAJC2 KLHL23 SERBP1 NEIL3 CUL4B CFAP20DC LIN9 RPP14 EXOSC2 ZYG11B SMC4 POLR2D SSR1 TMEM69 ZNF148 CEP78 LRRC58 KIAA1143 RBM12 H2BC26
CABLES2 CPAP DTWD2 PAX6 SPAG1 SNAPC1 PDE12 MYCBP FANCD2 MRPL42 TIMCC H2BC4 CEP97 SKA2 DSCC1 MTFMT CTD-2651C21.3 RBSN GPATCH4 GPX8 WDR5B TTL TRBV5-7 METTL6 HAUS6
EIF2A FYTTD1 CIP2A NDC1 VCPIP1 FBXO45 FIRRM DCAF17 ATP5PF NIPA1 GARIN3 KDELR2 BUB1B C9orf78 RAD51AP1 UTP15 RFC4 CISD1 WDR75 SYAP1 CA5BP1 GAS2L3 WDR3 COX17 ZNF252P
